Relations of Homo sapiens CNNM3 in MSigDB transcription factor motif sets, through Pathway Commons

CNNM3 has its expression controlled by FOXC1; FOXF2; FOXO1; FOXO3; FOXO4; SP1.